# Sulindac Metabolic Pathway

Organism: Homo sapiens
Source: miEAA, miRPathDB WikiPathways mature

microRNAs (1):
hsa-miR-124-3p
